Organism: Homo sapiens
Source: Harmonizome dataset GeneRIF Biological Term Annotations
Set type: biological term
Association: gene-biological term associations from literature-supported statements describing functions of genes
Measurement: association by literature curation

Genes (36):
- TAS1R3 (taste 1 receptor member 3)
- SCN10A (sodium voltage-gated channel alpha subunit 10)
- CRCP (CGRP receptor component)
- P2RX3 (purinergic receptor P2X 3)
- IL23A (interleukin 23 subunit alpha)
- ADCYAP1R1 (ADCYAP receptor type I)
- SCN9A (sodium voltage-gated channel alpha subunit 9)
- NPPA (natriuretic peptide A)
- MAOA (monoamine oxidase A)
- VIPR1 (vasoactive intestinal peptide receptor 1)
- ESR2 (estrogen receptor 2)
- SCN3A (sodium voltage-gated channel alpha subunit 3)
- DRD2 (dopamine receptor D2)
- PTGER3 (prostaglandin E receptor 3)
- CACNA1A (calcium voltage-gated channel subunit alpha1 A)
- TJP1 (tight junction protein 1)
- NPY1R (neuropeptide Y receptor Y1)
- SOD1 (superoxide dismutase 1)
- EDNRA (endothelin receptor type A)
- OPRL1 (opioid related nociceptin receptor 1)
- NPY2R (neuropeptide Y receptor Y2)
- AQP1 (aquaporin 1 (Colton blood group))
- KIT (KIT proto-oncogene, receptor tyrosine kinase)
- TRPV1 (transient receptor potential cation channel subfamily V member 1)
- RET (ret proto-oncogene)
- GRIN1 (glutamate ionotropic receptor NMDA type subunit 1)
- CALCA (calcitonin related polypeptide alpha)
- ESR1 (estrogen receptor 1)
- ASIC1 (acid sensing ion channel subunit 1)
- KCNK18 (potassium two pore domain channel subfamily K member 18)
- USF1 (upstream transcription factor 1)
- IFNG (interferon gamma)
- EDNRB (endothelin receptor type B)
- USF2 (upstream transcription factor 2, c-fos interacting)
- TRPV3 (transient receptor potential cation channel subfamily V member 3)
- PTGER2 (prostaglandin E receptor 2)

Set: trigeminal
